negative regulation of extracellular matrix constituent secretion
Rattus norvegicus, Gene Ontology annotations

Any process that decreases the rate, frequency, or extent the controlled release of molecules that form the extracellular matrix, including carbohydrates and glycoproteins by a cell or a group of cells.

Identifier: GO:0003332
Parent terms: is a regulation of extracellular matrix constituent secretion; is a negative regulation of extracellular matrix organization; is a negative regulation of secretion by cell
Regulates: negatively regulates extracellular matrix constituent secretion
Aspect: biological process
Evidence codes: IEA electronic annotation; ISO sequence orthology

Genes annotated directly (4):
- Adtrp (androgen-dependent TFPI-regulating protein): involved in, IEA; ISO
- Notch1 (notch receptor 1): involved in, IEA; ISO
- Tnfrsf1a (TNF receptor superfamily member 1A): involved in, ISO
- Tnfrsf1b (TNF receptor superfamily member 1B): involved in, ISO
